polynucleotide adenylyltransferase activator activity
Caenorhabditis elegans, Gene Ontology annotations

Increases the activity of the enzyme polynucleotide adenylyltransferase.

Identifier: GO:1990749
Parent terms: is a enzyme activator activity
Aspect: molecular function
Evidence codes: IDA direct assay

Genes annotated directly (2):
- gld-3 (Defective in germ line development protein 3): enables, IDA PMID:12239571; IDA PMID:26124149
- rnp-8 (RRM domain-containing protein): enables, IDA PMID:19460348
